VEZF1 (vascular endothelial zinc finger 1)
Homo sapiens, ChEA3 tissue library, pancreas

Content: genes co-expressed with the factor in samples of this tissue

Co-expressed genes (300):
WAC, LATS1, ELL2, UBE2D3, SEC24B, OTUD4, FAM167A, ATXN7, DNAJC19P5, AFF1, MAMLD1, FRS2, HIVEP1, BRAF, TAB2, GPR75, SEC24D, RNF150, RPL12P20, EP300, SOX5, HIVEP2, UBQLN2, NUTM2HP, CNOT4,
TOX, IKZF4, MTND2P2, CLIP3, MTND5P26, PPP4R4, KCNAB1, RP3-425C14.6, NPM1P30, OCLM, RGS7, RP11-927P21.12, MAP2, COX6CP13, MAP1B, ZBTB21, DTNA, RP11-392A14.9, TPM3P1, NCOA1, AGFG1, MTCYBP3, DAO, CBLL1, SETBP1,
TMOD1, RP11-289A15.1, MASP2, MTND1P11, CREB3L2, RICTOR, FCF1P4, DSCAM, MAP4K3, MBNL2, RP11-359I18.1, TRIM33, ZNF571, YLPM1, CYB5D1, BCOR, RP11-382B18.5, MTND5P2, PDZD8, PCM1, SMG7, PTH2R, USF3, OLA1P1, RFX7,
SLC10A5, RP11-571F15.2, AIG1P1, GPR135, RP5-926E3.1, ODAD4, LRRC4, AC131056.6, HADHAP1, WDFY3, PTBP3, ARHGEF12, RAB7A, RFKP1, MTCYBP32, DNAJC19P1, AFF4, HNRNPA1P68, ASB15, HELZ, RP3-406A7.5, ZNF275, SPRED3, JMJD1C, DENND4A,
KLF7, IDI2, KCND3, RP11-548H18.2, RP1-37N7.6, LRRTM2, RP11-328C8.2, MFSD6, RP11-573M3.3, ZNF507, RP13-1056D16.2, SYNJ1, BACH2, PBX3, PAICSP1, PCLO, PIAS1, RP11-82O19.2, IDS, PRR14L, PCDHGA7, HMGB3P7, ANKRD17, GATAD2B, LCOR,
ARCN1, SOS1, CACNB2, PHF21A, MTND4P14, PXK, ZSCAN12P1, CTD-2325K12.1, PCDHA5, PTP4A1, AAK1, KMT2C, PSMD8P1, CCDC6, ST18, MTND5P15, TET2, AC012513.4, UTP3, ZNF280B, BRD7P4, APC, UBE2Q2P8, TSTD2, SIK3,
RP11-803B1.2, RNF38, MTND6P32, OR5AU1, MFSD1P1, AC008074.1, EBLN2, GPRIN3, TAC4, NIFKP8, TENM1, ATOSA, MTND5P14, RP11-182I10.1, ZNF462, TJP1, SLC35F4, RAB3B, AC004893.10, ATMIN, MARF1, RP11-537I16.2, NMNAT2, ETV6, RP11-174N3.4,
MTND4LP16, UBR3, RP11-834C11.7, RPL36AP33, MORF4L1P1, RNF111, GPATCH2L, MTND4P32, SETD2, MTND4P10, KCTD9P5, MTATP6P19, TNKS, NCOA6, GNAI1, RALGAPA1P1, GRIA3, RAB36, BCL9, CTD-2339M3.1, HYDIN2, AMMECR1LP1, KB-1907C4.2, IQCN, DCAF10,
RP11-592P9.3, ZNF433, ENAM, PLEKHA1, MAPK8, RLIMP1, MAP4K5, PBOV1, MAML3, RP11-365D9.1, XPR1, RSL24D1P8, CFAP91, RPRD2, LONRF2, MAPK10, RP11-334A14.2, TANC2, CALM2P2, RNF141, GSK3B, RP11-852E15.1, WDR19, PCDHB18P, SESTD1,
RBBP6, RP11-759A9.2, RP11-34H11.6, CYP2C8, NF1, RPL7P39, MRPL35P2, CIR1P2, MTND4LP24, CA10, ZNF655, MTND4LP21, SLC24A5, HNRNPA1P15, SMAD1, TECTA, REV3L, STXBP1, MYO16, PHF3, ZDHHC14, MTATP6P11, AC005041.11, AC006133.3, MTCO3P2,
ZNF134, RP11-332O19.2, AP1G1, RP11-382A20.1, KCNJ9, HNRNPA1P29, RP11-713H12.2, RNF32, SYN1, HMGN1P2, KANSL1, SCAF4, UQCRFS1P3, RP11-668G10.2, TBC1D30, AKAP6, CCSER2, PCDHGB3, SUMO2P14, ASH1L, PITRM1, USP34, CLOCK, XRN1, PSMD6,
NAV1, MED13, CSNK1G1, RP11-677N16.1, GALNT13, ST8SIA3, FOXJ3, ZFP28, PCDHB6, PDK3, SEC24A, HSPD1P11, SERTM1, SNX25, ZNF641, RPS29P24, PDZK1P1, ZFP3, SUPT20H, MAPK6P3, RP11-927P21.6, PGR, RP11-492I2.1, LHFPL7, CEP68
